Organism: Homo sapiens
Source: Harmonizome dataset Pathway Commons Protein-Protein Interactions
Set type: interacting protein
Association: protein-protein associations from low-throughput or high-throughput protein-protein interaction data
Measurement: association by data aggregation

Genes (87):
- PGM3 (phosphoglucomutase 3)
- H2BC18 (H2B clustered histone 18)
- H2BC5 (H2B clustered histone 5)
- VCPIP1 (valosin containing protein interacting protein 1)
- NRF1 (nuclear respiratory factor 1)
- UBXN1 (UBX domain protein 1)
- HUWE1 (HECT, UBA and WWE domain containing E3 ubiquitin protein ligase 1)
- HSPA1B (heat shock protein family A (Hsp70) member 1B)
- UBB (ubiquitin B)
- VCP (valosin containing protein)
- PCNA (proliferating cell nuclear antigen)
- TUBB4B (tubulin beta 4B class IVb)
- DDX17 (DEAD-box helicase 17)
- HSPA9 (heat shock protein family A (Hsp70) member 9)
- HSPA8 (heat shock protein family A (Hsp70) member 8)
- RBM39 (RNA binding motif protein 39)
- HNF4A (hepatocyte nuclear factor 4 alpha)
- H2BC9 (H2B clustered histone 9)
- PSMD4 (proteasome 26S subunit ubiquitin receptor, non-ATPase 4)
- DYNC1H1 (dynein cytoplasmic 1 heavy chain 1)
- YBX1 (Y-box binding protein 1)
- STRAP (serine/threonine kinase receptor associated protein)
- RAD18 (RAD18 E3 ubiquitin protein ligase)
- TRIM28 (tripartite motif containing 28)
- VIM (vimentin)
- H2BC13 (H2B clustered histone 13)
- CAND1 (cullin associated and neddylation dissociated 1)
- TUBB6 (tubulin beta 6 class V)
- POLH (DNA polymerase eta)
- DNAJC7 (DnaJ heat shock protein family (Hsp40) member C7)
- UFD1 (ubiquitin recognition factor in ER associated degradation 1)
- CAD (carbamoyl-phosphate synthetase 2, aspartate transcarbamylase, and dihydroorotase)
- UBC (ubiquitin C)
- LRPPRC (leucine rich pentatricopeptide repeat containing)
- ZC3HAV1 (zinc finger CCCH-type containing, antiviral 1)
- POLD1 (DNA polymerase delta 1, catalytic subunit)
- SRSF5 (serine and arginine rich splicing factor 5)
- POLD3 (DNA polymerase delta 3, accessory subunit)
- H2BC14 (H2B clustered histone 14)
- TMPO (thymopoietin)
- ANXA2 (annexin A2)
- SYNCRIP (synaptotagmin binding cytoplasmic RNA interacting protein)
- DDX5 (DEAD-box helicase 5)
- SLX4 (SLX4 structure-specific endonuclease subunit)
- RNF11 (ring finger protein 11)
- UBR5 (ubiquitin protein ligase E3 component n-recognin 5)
- H2BC7 (H2B clustered histone 7)
- DNAJA2 (DnaJ heat shock protein family (Hsp40) member A2)
- ATXN3 (ataxin 3)
- MAGED2 (MAGE family member D2)
- RFC1 (replication factor C subunit 1)
- VDAC1 (voltage dependent anion channel 1)
- AKAP12 (A-kinase anchoring protein 12)
- CTBP2 (C-terminal binding protein 2)
- ATP5F1B (ATP synthase F1 subunit beta)
- NSFL1C (NSFL1 cofactor)
- FZR1 (fizzy and cell division cycle 20 related 1)
- ATP1A1 (ATPase Na+/K+ transporting subunit alpha 1)
- CKAP4 (cytoskeleton associated protein 4)
- PMS2 (PMS1 homolog 2, mismatch repair system component)
- SSBP1 (single stranded DNA binding protein 1)
- FAM120A (family with sequence similarity 120 member A)
- POLD2 (DNA polymerase delta 2, accessory subunit)
- MLH1 (mutL homolog 1)
- KCTD13 (potassium channel tetramerization domain containing 13)
- LACTB (lactamase beta)
- SUMO2 (small ubiquitin like modifier 2)
- TUFM (Tu translation elongation factor, mitochondrial)
- POLD4 (DNA polymerase delta 4, accessory subunit)
- PSMC2 (proteasome 26S subunit, ATPase 2)
- PHB1 (prohibitin 1)
- ATP5F1A (ATP synthase F1 subunit alpha)
- HNRNPDL (heterogeneous nuclear ribonucleoprotein D like)
- STAU1 (staufen double-stranded RNA binding protein 1)
- DARS1 (aspartyl-tRNA synthetase 1)
- LMNB1 (lamin B1)
- H2BC15 (H2B clustered histone 15)
- NPLOC4 (NPL4 homolog, ubiquitin recognition factor)
- H1-10 (H1.10 linker histone)
- RCN2 (reticulocalbin 2)
- RPA1 (replication protein A1)
- ATP2A2 (ATPase sarcoplasmic/endoplasmic reticulum Ca2+ transporting 2)
- HLTF (helicase like transcription factor)
- CLIC4 (CLIC family member 4)
- SRSF1 (serine and arginine rich splicing factor 1)
- PSMD3 (proteasome 26S subunit, non-ATPase 3)
- H2BC12 (H2B clustered histone 12)

Gene set: SPRTN
SprT-like N-terminal domain. The protein encoded by this gene may play a role in DNA repair during replication of damaged DNA. This protein recruits valosin containing protein (p97) to stalled DNA replication forks where it may prevent excessive translesional DNA synthesis and limit the number of DNA-damage induced mutations. It may also be involved in replication-related G2/M-checkpoint regulation. Deficiency of a similar protein in mouse causes chromosomal instability and progeroid phenotypes. Mutations in this gene have been associated with Ruijs-Aalfs syndrome (RJALS). Alternatively spliced transcript variants have been identified. [provided by RefSeq, Mar 2015] (NCBI Entrez Gene Database, 83932)
Link: http://www.ncbi.nlm.nih.gov/gene/83932
